# BCL11B (BCL11 transcription factor B) (part 4 of 4)

Organism: Homo sapiens
Source: GTRD 20.06
Method: at least one ChIP-seq meta-cluster of the factor in the promoter, -1000 to +100 bp from the transcription start site

Bound genes, continued:
PLAGL2 MCM2 S100A10 ABHD11 FYTTD1 WIPI1 PPIL6 DNLZ CDKAL1 AP001160.3 HID1 TDRD7 DROSHA NIPSNAP3B SON TARS1 COL6A4P1 PPP1R9B PLEKHM1 ISLR2 ENSG00000203441 ZNF718 AC027644.3 ARID1B ENSG00000251535
SERGEF CES2 ENSG00000259685 CCDC6 ENSG00000263307 ITPR3 LACTB2-AS1 LOC124908064 SP3 CLIC1 PPP2R3A CD3E SOAT1 ZNF180 ENSG00000261420 B9D1 ENSG00000111671 SLC10A3 DCTN5 MYB ATXN10 C11orf21 RPGR EHD1 CSNK1A1
XTBD1 TACC3 SORT1 GLI1 ZNF343 MIR4453HG CSNK1G2 RLIM ENSG00000169084 KHSRP LRRC20 MAPK7 ENSG00000273734 CCDC83 MTA1 CAPRIN2 PRDM4 DCP1B CBL MIR150 MTFR1L ENSG00000224032 AC007950.2 PARGP1 PHIP
ADO ZFC3H1 PDS5B LOC400622 LYRM2 FLJ33534 STARD3 CRBN FASTKD5 AC091212.1 MAFTRR DHPS TMC4 PICALM FBXL5 RINT1 SAT1-DT AC020910.5 DACT3 CGB7 NECAB3 SLC25A19 SEPTIN9 RBM8A ELOVL6
PACRG GAREM2 PRKAR1A NCOA7 CWC25 ETFA Metazoa_SRP DCUN1D4 RCC2 CALCB CDK16 RDM1 PRR3 LINC00869 ENSG00000231856 MAPRE1 ENSG00000215483 ENSG00000253603 AC073896.4 TUBGCP2 CEP57L1 FAM8A1 ZNF816 KYAT1 LARP4B
ALG11 TMEM170B TUBA4B RPL39 UFL1 ZNF416 LTV1 GGA3 C1RL-AS1 ENSG00000245059 RNF40 EIF2S1 ATG4B PYCR2 MPZ TIMM10 SHLD2 PRCP TMIGD2 SOS2 BAZ1B S100A5 ENSG00000233672 DHCR24 WBP4
MCFD2 HDAC4 TLE4 TP53I3 CDK11A EWSR1 ENSG00000258728 PHAF1 AL512625.2 KIF9 ZNF367 PRPF40B MYEF2 ENSG00000267598 CALR3 BCS1L RPRD1A DCPS YPEL3 TRAFD1 AC064836.3 UTP15 FRG1BP GRIN2C AC090607.5
ASPH TMEM14A PPP2R5B KCNAB2 TK2 H2AC11 CLEC16A EIF4E2 P3H1 PSCA PA2G4 LYSMD3 FBF1 RPS20 HAUS4 ENSG00000270604 WRAP73 LINC03009 PCOLCE CCDC171 ZNF202 ENSG00000156273 SRGAP2C DCAF7 BPHL
H2AC12 ZNF610 CHD1L PITPNA-AS1 LPIN2 SLTM ENSG00000271119 CD27-AS1 CCT6B ZBBX EIF1AY SCAF4 EEA1 TCEA1 NSUN3 DDX27 POLE4 CCDC69 THOC6 TOR3A STUB1 NEDD8-MDP1 WWC2 DHX29 ZNF280B
PAPOLG ZFHX3-AS1 ZNF354A BFAR ZBTB20 PHF20 TIMM50 HDIP1 PEX1 SEC14L5 FAM217B RAB6A SRM WDR91 OAZ1 PSRC1 LINC00667 DIS3L PPP1R12B POM121C RNMT GLS TAS1R1 AC139530.1 SGMS1
MRPS18A KLF3 IPMK ENSG00000269139 DDHD2 ENSG00000268149 RPS10-NUDT3 ZNF805 IGBP1 LTAP1 UVRAG LRRC27 GRID2IP LARP4 PEX10 ENSG00000263809 JADE1 APBA2 NREP MAGED1 CEP57 RLIG1 TUT1 LINC01409 WDFY2
ATXN1L JDP2 TCEANC2 PSMD10 OSBP2 LOC124905134 EPN1 ENSG00000265257 AC005523.1 ECT2 PKD2L2 CFAP68 LONRF1 LSM5 AL136309.4 MRPS5 C17orf107 CPSF7 AKAP9 AC245140.2 SMG5 OSBPL1A ZNF473 ZNF70 PNPLA8
FASTK NPC1 GAA TSN GAS5 TM4SF19-AS1 CRLF1 RBM23 GAR1 POLD1 RAD1 SRSF5 CAMKK2 FDPS LCA5L ENSG00000257433 SEC23A-AS1 SRFBP1 FPGS NBPF19 MALT1 NRBP2 ENSG00000270775 DCTN6 AC145207.7
SCFD2 SPATA13 ENSG00000266929 LOC105372480 LINC00881 UBA6-DT ZNF783 ENSG00000267140 MECOM MLX ZC3HC1 SHQ1 LARP7 MRPL49 LRRC1 ZNF8 ENSG00000226659 HARS2 LZTFL1 ABCA3 MICB UTRN THYN1 PIERCE2 NXPH3
AF129075.2 ENSG00000105889 PDS5A ENSG00000250061 MYSM1 H2BC7 RANGRF ZNF432 ENSG00000280671 SREK1 COG7 UBXN4 SLC16A7 DIRAS2 NAPA RTCA ZNF585A CIBAR1 KLHL9 USP42 PRPSAP1 EMX1 CCDC112 H4C16 NAT9
EMG1 DIDO1 POLR2H C5orf63 AC133634.1 CAND1 PPP1R2 ENSG00000225981 PSMC3IP USP28 NUDT4 NDRG2 ABHD14A AKTIP ADGRE2 HERC5 SYCP2 CDC25C COMTD1 ARHGAP45 TMEM229B PSMA3 TENT2 WDR13 TEF
TPD52 PHLDA1 PAQR3 LAGE3 AL442128.2 TIMM23 GTF2IP4 SETD6 CYLD EMC4 AMFR DVL3 USP8 DUSP18 ENSG00000249141 C1orf56 C20orf96 PPP4R3A TAPT1 PCGF3-AS1 SNX6 LRP12 ZNF646 POLR2J ZNF7
GTSE1-DT ASF1A PCBP1 CYSTM1 TRIM9 C21orf58 DYNC1H1 GOLGA7 BOLA1 NOL4L AKNA LETMD1 AC103724.3 CPSF6 AC098850.2 RAB11B-AS1 MARK4 HSPA14 SIMC1 MFSD2B RAPH1 SEC22A UBASH3B CDK5RAP2 ENSG00000233509
CAPN15 ANKAR FOXP4 ABCB10 TMEM187 EBLN3P CDC23 LIN7B UBL7 ABR CCHCR1 AC114956.1 LIG1 LOC100419928 ZC3H6 UBE2V2 DBP PLCXD1 MSTO1 RAD52 TACO1 ADK APOL3 RBM19 TTC27
GALNT7-DT RPL13A MDP1 AL139412.1 SCLT1 HADHA MAK16 ANKRD46 LPAR2 RPL26L1 ILRUN-AS1 KLHL20 ENSG00000238021 SRRD PRPF39 ADRM1 MTMR4 LRIG1 PI4K2A AC007250.1 SNRPG TEX22 MAD1L1 ATXN7L3 AL512791.1
USP33 THAP4 ERF ATOSA RGS2 RAB5C PGRMC2 MIR6090 PPIL4 GTF2B SNX17 FBXO34-AS1 A1BG-AS1 URGCP TMEM232 PLEKHG4 OTUD7A AC118553.1 RPS21-DT ATXN2 MIR320A GCC2 SUMO2 SUGT1 DNAJC4
ANP32B TFDP2 CIBAR1-DT GON4L ULK4 NSMF CDYL-AS1 CHCHD3 XYLT1 SMG1P1 EFHB C3orf86P HIGD1A ANKRD12 ZNF394 CIDECP1 TMEM14B NUSAP1 ENSG00000236008 CPSF3 APOBEC3F FAM86MP WWC2-AS2 ADAR CCDC42
CCNT2 FAM86EP PITRM1 TSPAN4 RNASEH2C DVL2 RFTN1 SUGT1-DT RALGAPA2 SPATA2L AC005394.1 SLC25A42 FGFR1 RPL18A PARP16 ENSG00000229473 PPP6R2 AL590787.1 TDRKH-AS1 VGLL4 ENO1 LOC127814295 QKI RAB5IF ENSG00000223282
RALY TOR1A RSPH3 DRG2 DENND2C SPC24 IRAK3 SLC25A20 NUDT14 PIP4K2C MRPL36 ZNF773 DNAJC17 RPS7 TRBD1 ENSG00000273270 MXD1 LOC105369147 TRIM47 SUPT3H UROS LEFTY1 ENSG00000279708 DIS3L-AS1 SRR
RSL24D1 AC087623.2 CABLES1 SMIM20 CKS1B ZNF41 DDAH2 ADAM22 NSMCE1-DT RNF32-DT GATA3 HDAC11 ENSG00000233246 AC024575.1 SFSWAP SEC22C GLIPR1L2 RCCD1 RANBP3-DT MCCC2 ECPAS LOC100289230 POLR1A MICOS10-DT CHSY1
NDUFB7 CDKN2AIP PSMC4 MTFR2 GART AL157871.2 ENSG00000227775 ZBTB22 ENSG00000278830 LRRD1 ENSG00000229462 AIFM1 TMED1 ZNF141 RALA TIMM8A TNKS CFLAR ACOT8 SOCS5 ENSG00000231294 CALM1 ENSG00000256407 FRA10AC1 SPPL3
ENSG00000242759 CDS1 ENSG00000273062 ENSG00000255517 ACSL1 IFT74 ENSG00000244239 C9orf163 LOC122526780 RMDN1 PKIG KDM3B CNIH3-AS2 DEPDC1 ENSG00000270149 TSC1 DMXL2 SLC7A4 CS ATF5 FAM222B MTBP SCRN3 ZNF780B MT-ND6
CMTR1 STRADB ASB8 CFAP53 ENSG00000242242 ATF1 ATG9A SF3B1 MTG1 PEX14 PDIK1L KMT5C SNHG20 EEF2K RHEX COQ4 TBL1X PRPF39-DT ENSG00000206417 HLA-DMA AC128709.1 ORC1 DNPEP-AS1 RNPEPL1 CDC42BPG
ATP6V0E1 ZNFX1 ATXN2-AS NACA RPL26L1-AS1 CDIPT USHBP1 AC114956.3 NFAT5 TANC1 ARRDC3 SNORD58B SCARNA2 DPH5-DT SKP2 TMEM245 TUBB2A GDPD1 TSSK3 OTUD3 TAF13 FAM124A KATNIP TMEM165 TEX264
GPD1L ENSG00000223508 ANKHD1-DT MUTYH ENSG00000235010 WDR82 UBAC2 INTS15 RNF121 H2BC27P LINC01229 CYP46A1 FALEC SMARCA4 TPK1 NOP16 TKFC PIGC BTG3-AS1 DIAPH1 FURIN STXBP1 USPL1 MSMP LINC02352
ARHGAP11A ENSG00000229539 SMKR1 PNKD C12orf60 SLC20A2 WDR83 SNHG19 ANO10 ANKS6 SPART-AS1 SCYL1 SAC3D1 HSD17B10 RWDD1 TBP ZFPL1 TBC1D24 FIP1L1 SLC25A16 ZNF362 UGDH STK38 KBTBD11-OT1 MRPS12
HEBP2 AC008443.4 TXNDC12 MTHFS HSPA4L INIP STX18-AS1 ARMC6 BRD2 TNFRSF11A CRY2 RFX1 VPS25 MIR3199-2 WARS1 WDR45 APLP2 SPRYD7 DAGLB SELENOW SERTAD2 ZNF442 AC006511.4 B4GALT7 SNRPB
CENPM NUDT18 DGUOK HTT-AS ZNF511-PRAP1 CATSPERD MRRF ENSG00000236519 G6PC3 AL136181.1 LAMTOR4 NCKAP5L CD2AP ENSG00000275674 ZNF107 INSIG1-DT INTS6-AS1 DYNC2I2 TBCK ENSG00000223725 NFE2L2 ATP6V0B ABAT GADD45G EPS8
LIX1L-AS1 ENSG00000268889 ANXA4 AC006449.6 ANKRD31 PSMB1 GET3 PGBD5 FNDC11 NUMA1 LMLN NKAPD1 RRAS2 JAK1 DTX4 SESTD1 VAV1 HNRNPDL EPHX4 GPRASP1 NDEL1 ENSG00000278922 GEMIN7 SAMD8 AIP
NDUFAB1 RPS2 ACTR5 JMJD6 MLNR RPL36AL ITGB1-DT LINC02846 MRPS21 BCCIP SMIM14 MLLT1 EIF3M LAIR2 NVL GARRE1 HDGFL2 DDX10 PRXL2B CMC4 NDUFV1 ARHGEF2-AS2 UPF2 MESTIT1 MAT2B
DYRK3-AS1 ENDOD1 SPON2 SRRM5 RRM1 VPS26C NATD1 XNDC1N TDP1 ZNF682 MCM8-AS1 PIDD1 FAM86C1P KLHL32 LRRFIP1 PEX19 GALNT2 SLC7A7 ABCA5 RAB3GAP2 TAFAZZIN AC022364.1 NBEAL1 C2orf42 LINC01359
TMEM33 LDAF1 PARP2 NHSL1 AL353771.1 PSMD7-DT AC116366.1 PIKFYVE CBX8 ZNF653 PPP2R5C EIF3L SDHD LINC00954 BORCS7 FBXO24 ARID2 CENPB H2AC8 LARGE2 PARP10 ATP8B1-AS1 KNL1 RIPOR1 AL358473.1
GGCTP1 ENSG00000256861 PAFAH1B3 RBM25 SCAF1 TIMCC INO80E CARD10 AC023509.3 AC002310.4 ZNF652 CNNM3 HCG25 CNOT6L MAP7D1 TNFRSF21 ZNF554 NGFR CAMK2D RPL37P19 NLE1 HERPUD2 THRAP3 RNU12 TENT4A
SLC41A3-AS1 CELF1 CNKSR2 PAWRP1 CCNJ GNMT SPIRE1 SNX1 ZIC2 NCOA3 LINC02168 ZBED6 ATN1 KIF23-AS1 STX16 MAN2A2 ITGAE DDOST CYB5D2 SSBP3 LYPLA1 LOC102723324 NCK1 SLC6A6 EPS8L1
GPSM2 LOC105369728 PPDPF ENSG00000273269 CLCN7 AC097641.2 AC243585.2 VAT1 ENSG00000272822 TIGD6 SNRNP40 C9orf43 LOC100506235 MAPRE3 ERRFI1 ANKRD49 LDLRAP1 FHIP2A SDC1 TMEM107 NFYA IKBKB RC3H1-DT S100A2 SLC7A6
SKI UNC50 AL133343.1 ENSG00000145979 AC020922.4 SUMO3 SOD1 ENSG00000279407 FNIP2 SNX29 ZNF669 CPT2 TLE1-DT GMFB SLC39A3 UBXN8 AK9 HACD3 KLHL27 NUDCD3 ENSG00000282278 RPL36 AC004771.3 AC231533.1 CLASP1
AC093915.1 SRGAP2 NAB1 ZNF230-DT ZER1 AC242426.3 SENP3 ANKRD11 ACAD11 PIBF1 MYO1B PDCL3 MRPL38 SNORD54 TXNRD1 MYO1C EIF4G3 KAT6B PGS1 TFRC TBPL1 DOCK9 CFDP1 SYNE1 AC012306.2
GNPNAT1 ZNF488 SLC25A28 ENSG00000223478 PELP1-DT TSC22D4 SIN3B MFSD2A GTSE1 ACAD9 THAP7-AS1 SMAD3-AS1 RBM6 ENOPH1 ELAVL3 MIR27A GPATCH4 DFFA HCFC2 EML2 SEPTIN7P2 C1orf74 SLC1A4 FKBP4 MYO9B
ENSG00000266036 CPPED1 RIMOC1 WASH3P ADAMTSL5 CEP131 LONP1 ZDHHC18 VRTN PPM1E AC009126.1 RNF11 FBXO5 FKBP11 LOC124903031 FANCA KCNC1 THAP7 ME2 AC006157.1 AL138895.1 ADGRL1 AARS1 FAM111A-DT SYTL1
ZNF829 MIR5188 TMEM70 SNHG10 PPP1R11 TRIP12 UXT BAMBI LINC01806 ESD LOC107985532 AC009133.4 FUBP3 ADAM17 LRP5L CCNA2 RBM10 GCAT CRLS1 ZMIZ1-AS1 SPINT2 PHTF2 ZFP41 RNF141 ERVK3-1
CHCHD10 CLASRP FLJ30679 LINC03100 DDX46 ZNF675 PITPNM2-AS1 SCAPER DANCR PEX5L ENSG00000267314 LINC01779 HNRNPR HOXA6 MICAL2 BCL10 KDM4D PPP1R12C ZCCHC17 CATSPERE TSEN2 RPS15 URB2 FGR SLC67A2
MSH5 BUD23 NRBP1 ENSG00000272057 NFIB NHLRC2 ZNF639 ALAS1 TMEM80 SCFD1 ENSG00000144455 ENSG00000178882 CCDC88B RPS15A ENSG00000260233 NAGA ENSG00000253917 NDUFAF3 RNU5B-1 MISP3 KCTD7 FOXRED1 ENSG00000213888 NCAPD2 TSPYL2
CIRSR ENSG00000273674 AL160291.1 TSR3 ELK1 ZNF717 ENSG00000257341 ABHD3 MAPK15 MTAP ENSG00000261884 NPHP1 ITGB1BP1 Z93241.1 SMYD4 TMEM216 HIPK1-AS1 CDK11B MED28-DT XPO7 RNVU1-6 WASHC3 RSPH14 AC093249.2 RTEL1-TNFRSF6B
XYLB ENSG00000238166 LNPEP ENSG00000260170 IDH2 BAIAP2L1 AL049780.2 NUP93 NUCB2 ENSG00000230526 POR RRP9 LINC02762 ALG14 ERAP1 TMEM65 ZNF135 USP16 FITM2 MRPS16 FARP2 LINC02482 PLPP5 CACHD1 RNLS
ZNF696 OTUB2 PLEKHA8P1 PPM1K-DT ZNF548 TMEM52 AC239799.1 LOC100996660 MYH9-DT SHC4 PRICKLE1 ENSG00000140650 C17orf75 ACAA1 METTL13 PI4KA EPS15 ENSG00000233825 TSR1 CNPPD1 ZNF25-DT TUBGCP3 ADIPOR1 ADCK5 METTL8
FDXR SYMPK LATS2 SPSB3 KAT7 MBLAC1 TFIP11-DT ZMYND11 DNAJC3-DT ENSG00000269307 METTL25 PIP4P1 ECE2 LSM4 PCBP3 TLK1 ETFRF1 LINC00620 SLC38A4-AS1 PUM3 ENSG00000184220 AREL1 ATG4C LSM8 BIRC3
STMN1 MLEC CHFR ORAI3 POLG-DT ENSG00000265818 NT5C2 RPH3AL-AS1 MIR22HG AGO2 LGALS9C ZNF212 ENSG00000261431 H4C1 DPH5 PNP KLRG1 PLK4 GLMN TYW1B POLR3F RAB3IP-DT HMGN3 EIF2A LINC01134
STK4 PPP5C FAM110C ANAPC5 ENSG00000267519 PXMP2 NBAS EFHD2 NFX1 ETS1 MSANTD2-AS1 NGLY1 PIAS4 SULT1A1 NTRK1 FKBP1A RAB8B FOXO1 ZNF568 MDH2 LAMP3 RGS10 ENSG00000256500 ARB2A ZNF565
POLM LOC124902769 RCAN1 ATP2A3 SHC2 GRPEL2 WDR18 MTF1 FAM135A-AS1 SNAP47 PKP4 PTBP1 ZNF557 AC126763.1 DNTTIP2 HDAC8 ENSG00000272721 UBE2L3 TRAF3 ATG7 CXCR4 SPATA6 IL17RA R3HDM2-DT ATP8B3
FAM32A CYP2R1 ENSG00000213904 PPP5D1P ENSG00000233396 HS3ST3B1 UBE2Q1 FOXK2 LOC124903667 EXOC5 VIM-AS1 ENSG00000258325 AC009163.7 COG8 ENSG00000261471 SMDT1 BRF1 ENSG00000176700 AMBRA1 PIK3IP1 SCARNA17 TRIM23 CTNNB1 STAG3L3 RN7SL525P
ANKRD54 ANGEL2 TEX10 HIVEP1 RCN3 INTS7 MPHOSPH6 ATL1 TJAP1 MTHFSD ARHGAP24 ENSG00000259555 GGA1 BCDIN3D-AS1 IER5L CKAP5 ING2 ENSG00000255054 RNF213-AS1 STARD7 STYK1 EIF4G1 FAM229B RHOT1 IPO11
LGALS3BP EIF3J-DT CNNM2 ICE2 ENSG00000258511 HCFC1-AS1 MRPL57 RPS6KA1 TIAL1 IRF2BP1 NPHP4 ATP11B C1QTNF6 OLMALINC SNX32 TUBG1 ENSG00000262660 ETV4 SUPV3L1 FAM131C NME2 GFOD1 PRELID1 HDLBP ENSG00000223799
CTNNBIP1 ACTG1 RN7SKP9 DAPK3 NR1H3 KPNB1 YPEL5 CEP43 SLC9B2 DNAJC3 LDHB CUTA MRPL34 PTPRA NEK9 INAFM1 ARL4D SYCE2 ZGPAT ATP7B SSH2 KIF23 DENND4B H2AC10P UBE2A
PIGG VAMP8 METRN RUBCNL OBI1 COA6 ENSG00000275645 AC073050.1 NCBP2AS2 STMN3 ENSG00000223475 SPNS1 BMS1 EBPL DNMBP H2BC11 CCAR2 SMARCD1 SRRM3 NIF3L1 ENSG00000254854 FGF9 THADA KCNJ1 SLC12A2-DT
AC010761.2 STK26 EME2 E2F4 DIMT1 MORN2 WDR11 TRAPPC12 ENSG00000278050 SLC33A2 CALY GFOD3P AL132857.1 SYNGAP1 FAM151B SAFB2 RIOK2 PASK AP5M1 ENSG00000272277 UQCR11 SPCS3-AS1 DNAJC13 LINC00471 AMIGO2
CUL7 DHRS13 PIGO ZNF384 ZHX1-C8orf76 ENSG00000178636 POU2F2 SUCLG2-DT BAZ1A-AS1 POLR1E LINC02361 BTG1 GSPT1 ARHGAP21 SMIM29 PFN4 PFDN5 ADGRL1-AS1 DMGDH SGK3 TPD52L2 VEZF1 SAMD4B RPL21 CHCHD5
DACT3-AS1 PIK3CB BOLL BLZF1 ATP5F1E DNAAF6 AC034102.6 ENSG00000271335 SF1 ZNF271P COX16 DEAF1 GAB1 ENSG00000268133 RNU1-1 RAN STAT5A FAM174C F2R HADH PDCD6 ZMYND8 NAGPA AC090912.1 ODC1
L3MBTL1 NUBP1 ZNF837 MTMR3 NUP35 APC MIR2113HG ARL4C MICAL3 SIAE ENSG00000203761 ACSL4 PDLIM7 H1-0 ATP5PD RPL35 ENSG00000258569 TRIM8 NBPF9 C17orf67 OSBPL5 RSBN1L ARHGAP22 PPP6R3 AVPI1
PDXDC2P DRC2 TUBB PTBP2 SCAMP4 LRRC37B PCNX1 ZSCAN16 TIPIN AL139384.2 TMEM14B-DT RPL27A SFR1 NCAPH2 YY1 GM2A ZCCHC4 ZC3H7A NEK4 DHRS1 RPL8 PLEKHA1 AL139424.1 EIF4A3 ZMYND19
AC008686.1 GFUS F12 TMEM11-DT CCDC30 GRAMD4 ENSG00000233529 ENSG00000233225 AP000781.1 ENSG00000279412 TRIM16L ZNF160 WNT2B HMG20A ATPAF1 UBQLN1-AS1 BAP1 ENSG00000220804 MIR1289-1 TNFRSF13C ENSG00000279446 PRTG SLC12A2 SLC25A37 LOC105370532
CEP89 ZDHHC21 CYP20A1 ENSG00000271991 INPP4A MCRIP1 ENSG00000268107 RFC1 POU4F1 UBR5 ENSG00000269590 MYLIP SMG1P5 NDUFAF5 AC100793.2 G3BP1 SAP30-DT VPS16 MIR4470 CCZ1P1 RIOK3 SEC24B AC026770.1 ZNF140 PCSK4
CHAC1 NCBP1 ENSG00000269533 TSNAX CCDC3 ENSG00000236153 LOC100130612 ARHGEF19 DTD1 CHKB EGR1 LOC105372295 ATP1A1-AS1 CC2D1B NEDD8 C1GALT1 TRBV13 DUS3L SLC2A6 ENSG00000268230 ARMH3 MOSPD2 USP27X ENSG00000276302 MTO1
ITPKB LINC00863 GLE1 TTI2 RNF167 STMP1 AP4S1 ZXDC BKGD TTPAL CAPN14 NDUFS6 SECTM1 APOL2 SEMA3B ASB13 UBQLN1 TFAP4 TIPRL ENSG00000249673 SLC44A1 OTUD7B MIR3155A SNX18 GCFC2
FHOD1 STAG1 NSUN6 SEC63 CABIN1 PIH1D1 PPCS RUNDC3B CENATAC DALRD3 BTRC SLC36A4 CYB5R1 USP37 TRIB1 SNX4 BNIP2 NABP2 ZNF485 NTMT1 EFNA5 MED15 GUSBP2 AC245014.3 CINP
RNU7-27P NKAIN1 EML3 ORMDL3 ZDHHC4 FAM86JP NDUFS4 SPDYA FRG1HP MAPK8IP2 MANEA-DT NUP62 TMEM135 EFTUD2 ENSG00000276116 PJA2 TBL3 FLII TOR2A FBRSL1 ACTR10 MRPS7 ENSG00000272980 LOC107985020 MIF
EIF4A2 SLC4A3 MXI1 GASK1A ZNF790 THNSL1 ACTR8 CHD2 IKBKG INPPL1 TTC41P UNC45A RNF185 MRM2 RUFY1 PPP2R3C MALSU1 ENSG00000270344 RPA3 PPBPP2 PKM TRMU LINC02391 KCNS2 NAMPT-AS1
ENSG00000272617 ITPKA ENSG00000240875 ELK4 PCYOX1 RTCB MIB2 AFG2B ENSG00000272384 FKBP14 TBCCD1 ENSG00000280734 ENSG00000235021 AC138932.2 MRPL10 AL022157.1 MNT SSR3 MIR5091 PPARA SCAF8 SPRYD4 AL031848.2 NBPF1 MACROD1
CFAP52 STAT5B CDK1 FUT8 CCDC7 ZBTB1 RTL10 SLC9A6 LAMA3 ZNF414 KLHDC2 ZBTB21 SLC35A5 SIGIRR PPARD ENSG00000261202 TBC1D22B DPY19L4 AFF3 SLC25A46 STX18 JOSD1 NAB2 MAML1 ARHGEF18
CDRT15P3 CNOT3 METAP1D RAD51D NECTIN3 MMD MESD AC123595.2 MIX23 IFT22 SNX20 AL023881.1 SEC61B ENTPD1-AS1 PRADC1 FAM3A AFMID BSG AC068724.1 MDH1B TSPYL1 MZF1 AAGAB SEC23A ZNF616
RPTOR CYP51A1 RNA5SP21 IFT20 YJU2B PRDX5 EXTL2 AKR1A1 ATP5MC2 IFT172 SPAG8 ALOX5 HPS1 PRAF2 FNDC3B UBALD2 PRKCB TMEM18 ENSG00000279283 FIS1 AC009812.1 NIFK-AS1 SMAP2 ZNF736 MFAP1
ARHGEF1 VPS37D H2BC26 NYAP1 DGAT1 EEIG2 SLF2 STK32C PMPCB RSRC1 ZBED1 LRCH1 ENSG00000269388 ENSG00000258957 PPP2R1A DYNLT2 PDE8A SNORD12C ANKRD13C-DT FGGY ENSG00000255518 CDK13 EHD4 CELF6 NUP37
STARD3NL ENSG00000234663 SNORA21 ENSG00000283580 MKLN1 SUN2 BAIAP2 TYW1 PCGF5 WDR27 ADPGK-AS1 DHX8 FERRY3 GNPTG L3MBTL2 RPL6 ATG13 DNAJC7 TSSC4 KIT TRIM25 SEC24A CDK5R1 ENSG00000256028 CCRL2
ENSG00000267059 EHMT2 ITPR1 MIR153-1 ITFG2-AS1 TMED7-TICAM2 AL162258.2 GOLGA7B SNORA14B THSD4 NPAT ANAPC10 ENSG00000177822 ENSG00000279430 VDAC2 ENSG00000231441 SDAD1 ARID5A HSBP1 ACOX1 COA8 ENSG00000260213 USP30 BRME1 CLK4
HAUS5-DT GOLIM4 CASP7 RPL26P29 WAPL-DT WDR5 WASHC2C TRADD Z82244.2 NDUFA6 TMEM53 RPS26 ENC1 FRY PIK3C2A PPP3CA-DT EOLA1 RPL4 PSMA6 CLIP4 CYTH4 ECD KDM4A E2F8 USP19
ENSG00000280890 TROAP LYRM1 MCTS2 KCTD3 TMEM184A AC005486.1 MINCR ID1 CAPN12 DBR1 ENSG00000266891 PYM1 SIT1 KLHDC1 MADD FYCO1 TTC7A SCAP PIANP SLC36A1 TNFRSF4 FCHO2 KPNA3 PIGX
HDAC4-AS1 CPNE8 SEPSECS KLHL22 SPRY1 PDZD8 ZFX SAMD4A SLC12A4 MTRF1 VPS4A CCDC142 ENSG00000255104 DHX9 SLC41A1 CLNS1A HTATSF1 PAICS FERMT3 MTRES1 GRIN1 PIN1-DT ENSG00000249881 AJUBA SPTB
EIF2D MIR3153 CYB5R4 PSMD14-DT ASXL1 HDHD5 ATXN3 DRC4 ASCC1 TTC12-DT MIR4531 CALHM6 SH2B1 ZNF350 LMBR1 DBN1 LRATD2 SMURF2 OTUB1 GSTP1 SFTA2 TLK2 LINC00877 CDH2 RAB11B
RASGRP2 CPQ HPCAL4 HSPA5 RPS25 CCDC169-SOHLH2 HP1BP3 FBL ENSG00000254860 TTL CDC34 AC005288.1 OGFOD3 ULBP2 UBE2F ZNF827 XPO6 CHAF1A SNX10-AS1 LRCH3 TPD52L1 C10orf88 DICER1-AS1 CYTH2 SPATS2
RACGAP1 CMTR2 LY75 BABAM1 ACD DCTPP1 SAMD10 MED26 GLYR1 GRHPR NUTM1 UPP1 BCL11B CASKIN2 TADA2A AC211433.2 MED19 OGA NR4A1 TBC1D10A SIVA1 AC134682.1 MLH1 ENSG00000262879 SECISBP2L
CCDC183 ECI2-DT EFCAB11 MED8 HACL2 WDPCP MRE11 MIR4672 ANKRD36B ENSG00000231584 WASHC4 ATP10A GGA2 RPS19BP1 ENSG00000250400 ENSG00000272741 BRD3OS ENSG00000245958 MIGA1 SH3GLB1 PTPN11 IFT27 PLEKHA2 EXOC7 AP3S2
AL035420.3 SGPP1 HMBS METTL26 MARCHF10-DT HS1BP3 SLX4IP FCHSD1 PDE4A SH3TC1 AC007563.2 ENSG00000196295 DAD1 ENSG00000273341 MPG SZT2 LOC646012 GATAD2A KANSL1L GNA12 PHF8 AC098614.1 ENSG00000224616 WBP11 RNF6
RNF24 IL13 AC112220.2 CFAP263 LARP6 EIF2AK1 TCAF1 ENSG00000228274 MZB1 NFKBIZ ATAD1 NRDE2 TTLL5 LEPR NDFIP1 KIAA1671 ENSG00000260007 FBXL19-AS1 AC110769.2 SH3GL1 BUB3 MTA1-DT ZNF324B SERF2 SPC25
PSD2-AS1 PDXK ESS2 SYVN1 ZNF813 EMC8 NR2C2 USP13 INTS2 CEP295 CDNF INPP4B DHFR2 ENSG00000228144 AC044849.1 RPL3 SMUG1 TOMM34 PAN3 CEP95 PLSCR1 RNF126 PHKG2 NTAQ1 ASAP2
INSIG1 CIB2 HEXD PCGF3 AC090948.2 SLCO4A1 PUS3 RPN1 C1orf174 ZDHHC20P1 NPM3 METTL22 ZNF30 HSD17B4 OAS3 EXO1 DEF8 HMGN5 IMPDH1 WASF1 NRBF2 RNF145 DYNC1LI2-DT HYCC1 AC026458.2
KCNIP2-AS1 E2F5 PPP4R3B SOD2 TEPSIN CRAT POLK YOD1 AP001107.5 EXOSC3 UCK1 SPAG1 RNF103-CHMP3 TSLIG2 TRIM59-IFT80 MPLKIP RHOF AC012485.1 TMEM101 NDFIP2-AS1 ENSG00000264300 PEBP4-AS1 GAL3ST4 UBE2D4 EPC2
TIPARP LCMT1 TTLL12 TCOF1 KCTD19 AC022113.1 RBM39 KGD4 ALKBH8 PODXL NIPAL1 MAP2K1 CDK2AP2 TGFB1 CYB561 SRD5A1 ENSG00000224043 ALG8 IMPA2 MAST2 CR2 CSTF3 LRRC59 DNAJA3 TRIB2
NDOR1 ZBED8L SRP14-DT AC064801.1 SUGT1P4-STRA6LP-CCDC180 RAB29 NUDT19 AC016773.1 ENSG00000258311 VCF1 ENSG00000283352 BBOF1 CCNT1 IP6K2 RASSF4 BRWD1 GDPD5 ENSG00000260572 TMEM161B-DT LITAF YBEY MLST8 MON1B VANGL1 STOX1
CATSPERG PTK7 MCTP2 TMEM11 MRPS11 PMPCA ENSG00000170919 UQCRFS1-DT GLB1L PALM ENSG00000259003 ENSG00000258924 SPOCK3 MTMR2 SYT12 SLC2A1 FKBP15 MYOM2 MBLAC2 ORC5 DNAH7 ENSG00000260093 TBXAS1 REL-DT WDR17
ENSG00000215464 CRYZL1 ROBO3 ARL14EP BRF2 MIEN1 CFAP418 ARL1 HSPA1A SRBD1 CDIP1 ENSG00000243501 JRKL ADAM10 TIGD4 RNF38 UFD1-AS1 RAPGEF2 PC RECQL5 GRK3-AS1 DAP-DT DCAF8-DT HNRNPL USP4
NINJ2 AL138762.1 HNRNPU HCFC1R1 NDUFAF1 KIFAP3 RNF214 SAE1 DDX60L IQCH ANKHD1-EIF4EBP3 GPN3 VPS36 HYKK POP5 ZNF227 ZNF28 EXOSC9 CHMP6 ICA1 RTKN2 AC048341.2 ZRANB3 AGTPBP1 ATG4A
LOC101928965 NMT2 CCDC87 GFM2 SORBS1 OAF SLC9A1 TSPAN15 TOE1 CHMP4A VTI1A ACOT13 AREG CIAO2A APEX1 ATG2A ZNF684 DHX30 E2F3 ENSG00000273249 MIB1 DHX40 BRCA1 ENSG00000272502 CCDC51
LMBRD1 IFT122 ENSG00000283189 AFAP1 ZNF397 TMA7 BEND3 CAPG LUC7L3 SEPTIN1 CCDC86 VAPB VSIR JUND SFPQ TMEM260 GNAI2 NUTF2 SLC52A2 C4orf33 AC117394.2 COPB2-DT H2AC7 AL445645.1 DPYD
PTGES2 AC007036.3 SLC41A2 ZNF671 GOLGA3 RBBP4 MIR3178 IL17RE KCTD12 DBNL AC004825.2 OLFM2 COPE ENSG00000064489 ENSG00000278144 ZNF142 NF2 PDPK1 ZNF239 MITD1 CCDC93 VOPP1 ZNF8-DT ABCE1 ZNF561
ENSG00000267121 SOS1 ZNF438 PAK1 FER TRIM24 ISCA2 MTLN FUCA2 ANKRD13C ITPR2 CDR2-DT LOC101927993 AL158832.1 SACS STXBP4 ENSG00000279257 ENSG00000259053 APP-DT BAG4 CTDP1 PDE4C ASPM EXOC3 FOXO3
RPL41 NOP9 XRCC1 UBE2Z APBB1IP CCNE2 ACTR1B CAMSAP1 SYT7 ZSWIM7 CCDC117 ADAD2 KPNA1 USP7 TMC8 MIPEP E2F6 NAA38 ATP6AP1-DT SPTBN4 SRSF2 ENSG00000259319 TTC21A ILRUN UBE2M
TEX9 WDR73 ACSF2 LRRC51 MRNIP SAP30L-AS1 RBM14 MRPL33 TANGO2 ENSG00000260828 RMRP GPKOW AC068418.1 PCM1 ABCD1 KPTN PPP4C PBX3 AC010504.1 CAMTA2 DLAT YIPF2 CGRRF1 TMEM161B LARS1
RNASET2 CCDC134 KCNG3 SEC23B AL136301.1 ENSG00000276991 DGCR6L ZNF641 JMY LOC124904890 CLCN6 PNPLA2 SMG6 CMPK1 ATP5PF SMIM26 HINT3 TSEN54 MIR548AL EIF3E LMNB1-DT DEPTOR ENSG00000186448 ANKRD18B ARL13B
FOXK1 AK7 RFC3 NDUFS1 UBR7 ZBTB10 NLRC5 KIAA1143 AXIN2 HSP90B1 CTU1 KIAA0513 MIR5696 ENSG00000124224 SERPINB9 ELOB LINC01569 PNPT1 LRP5 RAB33B-AS1 ANKRD13D MEA1 ENSG00000279048 BRI3 LARP1
FSTL3 GNS RINL NR1H2 FTL GNPAT ENSG00000249898 PPP6C IFITM1 PTPRN RNFT1-DT SPHK1 IFT57 MEX3A SBNO2 YY1AP1 TRIP4 FBRS MIR615 NEURL4 MCRIP2 ARMC10 MED18 TRAF7 C19orf25
KDM3A SSBP1 MRPL55 RIT1 SAPCD2 ENSG00000258446 ENSG00000231154 UBE2F-SCLY SCN1B SUPT5H GET4 AC004908.2 TMEM167B ZNF490 AC074044.1 AC022007.1 CPB2-AS1 TSPAN11 STK38L ENSG00000280303 BAX MAP4K2 ACTR1A TCEA2 ZNF235
SART1 AC069185.1 FZR1 KIAA0319 MINDY2 RAB28 ENSG00000255145 FBXO27 RPA2 KIAA1958 RER1 SLU7 TIAM1 ENSG00000254762 MRPL18 RRBP1 ZNF446 NPPB GEMIN5 ABCA17P SP1 SYNDIG1L TUBGCP6 DDX19A-DT DNAJB11
NAPB BMPR2 CDH23 LYSMD2 HTD2 ALG2 H4C11 TBC1D15 NRXN2 GTF2H3 TCP11L1 LOC124907890 MIR4425 AL450344.3 PTDSS2 REXO1 THUMPD3 SELENOS H3-3B PLA2G15 WASHC2FP MRPL20-AS1 BIN2 ARFRP1 CCDC110
OPTN STAU2 FAAH ZNF436-AS1 POLR3G ENSG00000260519 MC5R RMC1 PDF SLC46A3 MBD5 ZNF132 RASSF6 ERMP1 ALDH18A1 MRPS6 ENSG00000215790 CEP68 SLC71A3P TMEM267 AD000671.3 CBLB SWI5 CETN3 SLC5A6
RIC8A FAM53B TPP2 KPNA4 CERT1 L3MBTL3 TAOK3 SPHK2 ENSG00000237021 ENSG00000260018 ZNF536 MACROH2A1 SMAGP CNTD1 KLC4 ERCC6L2 CCAR1 AP006287.2 SPEN B3GALNT2 ENSG00000267322 TBC1D20 CHD8 RPS16 USF1
FAM117B CTU2 TMEM145 AL450992.1 CCDC125 PRR14L ITGB2 CCNY NLGN4X AP003068.1 ENSG00000263063 IL2RB SCO2 RPSA PPP1R37 ZSCAN22 AC104365.3 MILIP FAM151B-DT ENSG00000226386 DDX23 AUH VPS37A DSE BTG2-DT
WDR48 EIF2B5 ENSG00000230612 WDR76 TMEM87B LEMD3 LOC375196 PWWP2A DDX21 AC112219.2 FBXO9 AL732314.6 RNU6-8 SLC35A4 ENSG00000247699 ADGRE1 PRMT5 UBAC2-AS1 MPP7 DENND5B-AS1 AL359182.1 LINC01679 RNF208 COX8A NBEA
CSNK1G1 ENSG00000267299 TMEM205 RCL1 DEF6 MAP4 ZBTB6 SH3KBP1 SNHG1 ENSG00000169093 AKAP3 CFAP157 SH3BP2 IL15RA
